Gene list: MAGT1
Species: Homo sapiens
Database: Harmonizome dataset Pathway Commons Protein-Protein Interactions
Description: magnesium transporter 1. This gene encodes a magnesium cation transporter protein that localizes to the cell membrane. This protein also associates with N-oligosaccharyl transferase and therefore may have a role in N-glycosylation. Mutations in this gene cause mental retardation X-linked type 95 (MRX95). This gene may have multiple in-frame translation initiation sites, one of which would encode a shorter protein with an N-terminus containing a signal peptide at amino acids 1-29. [provided by RefSeq, Jan 2010] (NCBI Entrez Gene Database, 84061)
Link: http://www.ncbi.nlm.nih.gov/gene/84061
Set type: interacting protein
Association: protein-protein associations from low-throughput or high-throughput protein-protein interaction data
Measurement: association by data aggregation

Genes (396):
AIMP1, AIMP2, AKAP1, AKAP8, ALYREF, ANXA2, ASPH, ATAD3A, ATP5F1A, ATP5F1C, ATP5F1D, ATP5PD, BCAS2, BCLAF1, BMS1, BYSL, C1QBP, CALR, CALU, CAPRIN1, CASC3, CAVIN1, CAVIN3, CCDC86, CDC42,
CDC5L, CHAF1B, CIRBP, CKAP4, CLGN, CNP, COLGALT1, CPSF1, CPSF2, CPSF6, CPSF7, CPT1A, CSTF3, CTCF, DAP3, DARS1, DAZAP1, DDOST, DDRGK1, DDX1, DDX17, DDX18, DDX21, DDX27, DDX28,
DDX3X, DDX47, DDX5, DDX50, DDX54, DDX56, DDX6, DHCR24, DHX15, DHX9, DKC1, DNAJB11, DNAJC13, DNAJC3, DNAJC9, DPY30, EDEM3, EED, EFEMP1, EFTUD2, EIF2S1, EIF2S3, EIF3A, EIF3C, EIF3E,
ELAVL1, EMG1, EPB41L1, EPRS1, ERP44, ESF1, ESYT1, ESYT2, EVL, EWSR1, EXOSC5, EXOSC6, FAM120A, FAM133B, FAR1, FBL, FBXO6, FGFBP1, FIP1L1, FMR1, FUBP1, FUS, FXR1, G3BP1, G3BP2,
GNL2, GNL3, GPATCH4, GRWD1, GTF3C1, GTF3C2, GTF3C4, GTF3C5, GTPBP10, H1-10, H1-5, H3C2, H4C6, HACD3, HADHA, HADHB, HARS2, HDLBP, HEXIM1, HLA-A, HNRNPA0, HNRNPA1, HNRNPA2B1, HNRNPA3, HNRNPAB,
HNRNPC, HNRNPD, HNRNPDL, HNRNPF, HNRNPH1, HNRNPK, HNRNPL, HNRNPM, HNRNPR, HNRNPU, HNRNPUL2, HP1BP3, HPSE, HSP90B1, HSPA13, HSPA1B, HSPA6, HSPA7, HSPA8, HSPA9, HSPH1, HYOU1, IARS1, IGF2BP2, IGF2BP3,
ILF2, ILF3, IQGAP1, ITGA4, ITGB2, KARS1, KCTD12, KHSRP, KPNA2, KPNB1, LAMA5, LARP1, LARP4, LARS1, LDLR, LMNB1, LRPPRC, LRRC59, LSM12, LYAR, MARK2, MARS1, MATR3, MCM3, MCM5,
MCRIP2, MICU2, MOGS, MPHOSPH10, MRM1, MRPL12, MRPL15, MRPL18, MRPL40, MRPL41, MRPS12, MRPS14, MRPS15, MRPS17, MRPS18B, MRPS23, MRPS26, MRPS27, MRPS28, MRPS31, MRPS7, MRPS9, MTDH, MTREX, MYBBP1A,
NAA38, NAP1L1, NARS1, NAT10, NCAPD3, NIPSNAP1, NOA1, NOC2L, NOC3L, NOC4L, NOM1, NONO, NOP14, NOP16, NOP53, NOP56, NOP9, NSUN2, NUCLEOLIN, NUDT21, PABPC1, PABPN1, PDIA5, PES1, PKP3,
PLCD3, PLK1, PLRG1, PNO1, PNPLA6, POLR1A, POLR1C, POLR1G, POLR2E, POLRMT, POP1, PPIB, PPP1R10, PRKDC, PRMT1, PRPF19, PRPF3, PRPF4, PRPF6, PTBP1, PTCD3, PUF60, PUM3, PUS1, QARS,
RARS1, RBM14, RBM15, RBM19, RBM26, RBM3, RBM39, RBM42, RBMX, RCN2, RNF126, RNF2, RPL10, RPL15, RPL17, RPL18, RPL19, RPL21, RPL22, RPL23, RPL23A, RPL24, RPL26, RPL26L1, RPL27,
RPL27A, RPL3, RPL31, RPL32, RPL35, RPL36, RPL38, RPL4, RPL5, RPL6, RPL7A, RPL8, RPLP2, RPN1, RPS10, RPS11, RPS12, RPS13, RPS14, RPS15, RPS15A, RPS17, RPS18, RPS2, RPS23,
RPS24, RPS25, RPS26, RPS27, RPS28, RPS29, RPS3, RPS3A, RPS4X, RPS6, RPS7, RPS8, RPS9, RPSA, RRP12, RSL1D1, RTCB, RTRAF, SART1, SDAD1, SDF2, SDF2L1, SDF4, SEC61A1, SEH1L,
SERBP1, SERPINH1, SF3B1, SF3B2, SF3B3, SFPQ, SGPL1, SLC1A3, SLC25A3, SLC27A2, SLC3A2, SLIRP, SLTM, SNRNP200, SNRNP70, SNRPA1, SNRPB2, SNRPC, SNRPD1, SNRPD2, SNRPD3, SOX15, SREK1, SRP14, SRP9,
SRPRB, SRSF11, SSR4, STT3B, SUMF2, SYNCRIP, SYNE1, TAB2, TAF15, TARDBP, TARS2, TFB2M, THRAP3, TIAL1, TJP1, TMEM43, TOP1, TOR1A, TOR1AIP2, TRIM28, TRMT112, TRMT6, TRMT61A, TSLIG3B, TSR1,
TUBB, TUFM, TXNDC5, U2AF2, UBA52, UBC, UFL1, USP10, USP39, UTP14A, UTP23, UTP3, XRN2, YBX1, YBX3, ZC3H4, ZC3HAV1, ZCCHC3, ZFP91, ZNF326, ZNF787
